# spermatocyte

Organism: Drosophila melanogaster
Source: Alliance of Genome Resources curated wild-type expression

Male germline cell that is part of the 16-cell spermatocyte cyst. It expresses twine, which regulates the meiotic cycle (Witt et al., 2019).

Genes expressed here (137):
- achi (achintya): (adult stage, immunohistochemistry) PMID:12756170; (spermatogenesis, immunohistochemistry) PMID:23376537; 1 more
- ACXA (Adenylyl cyclase X A): (spermatogenesis, northern) PMID:11180822; (adult stage, northern) PMID:11180822
- ACXB (Adenylyl cyclase X B): (spermatogenesis, northern) PMID:11180822; (adult stage, northern) PMID:11180822
- ACXC (Adenylyl cyclase X C): (spermatogenesis, northern) PMID:11180822; (adult stage, northern) PMID:11180822
- Ada3 (transcriptional Adaptor 3): (adult stage, RNA in situ) PMID:17967867
- Adgf-A2 (Adenosine deaminase-related growth factor A2): (adult stage, immunohistochemistry) PMID:10967093; (adult stage, northern) PMID:10967093; 2 more
- aly (always early): (spermatogenesis, immunohistochemistry) PMID:17611222; (adult stage, RNA in situ) PMID:23884444; 3 more
- Aos1 (Activator of SUMO 1): (spermatogenesis, RNA in situ) PMID:18755298
- AP-1gamma (Adaptor Protein complex 1, gamma subunit): (adult stage, immunohistochemistry) PMID:21599933
- aub (aubergine): (adult stage, in situ reporter) PMID:9927466; (adult stage, immunohistochemistry) PMID:19321499
- bam (bag of marbles): (P-stage, in situ reporter) PMID:18412953
- BigH1 (Histone H1 variant BigH1): (adult stage, immunohistochemistry) PMID:24055651; (adult stage, immunohistochemistry) PMID:29241545
- bol (boule): (adult stage, immunohistochemistry) PMID:23209437; (adult stage, immunohistochemistry) PMID:17611222; 2 more
- bond (james bond): (adult stage, RNA in situ) PMID:18804373
- brat (brain tumor): (spermatogenesis, in situ reporter) PMID:22926963; (adult stage, in situ reporter) PMID:22926963
- Bub3 (Bub3): (adult stage, protein expression) PMID:9914369
- cdi (center divider): (adult stage, in situ reporter) PMID:15169836
- Cep164 (centrosomal protein 164): (adult stage, in situ reporter) PMID:36669498; (adult stage, immunohistochemistry) PMID:36669498
- Cep290 (Centrosomal protein 290kDa): (adult stage, in situ reporter) PMID:25447994
- Cep89 (Centrosomal protein 89kDa): (adult stage, in situ reporter) PMID:36669498; (adult stage, immunohistochemistry) PMID:36669498
- CG12104 (uncharacterized protein): (adult stage, in situ reporter) PMID:25464903
- CG12498 (uncharacterized protein): (spermatogenesis, RNA in situ) PMID:30845228
- CG13917 (uncharacterized protein): (adult stage, in situ reporter) PMID:22926963; (spermatogenesis, in situ reporter) PMID:22926963
- CG1690 (uncharacterized protein): (spermatogenesis, in situ reporter) PMID:37882771
- CG17821 (uncharacterized protein): (adult stage, RNA in situ) PMID:18804373
- chif (chiffon): (spermatogenesis, in situ reporter) PMID:22926963; (adult stage, in situ reporter) PMID:22926963
- cid (centromere identifier): (adult stage, immunohistochemistry) PMID:20142422
- cnn (centrosomin): (adult stage, western) PMID:9548723
- Cog7 (Component of oligomeric golgi complex 7): (adult stage, in situ reporter) PMID:22946051; (spermatogenesis, in situ reporter) PMID:22946051
- CycA (Cyclin A): (spermatogenesis, RNA in situ) PMID:23884444; (adult stage, RNA in situ) PMID:23884444
- CycB (Cyclin B): (spermatogenesis, RNA in situ) PMID:23884444; (adult stage, RNA in situ) PMID:23884444
- DCTN2-p50 (Dynactin 2, p50 subunit): (adult stage, immunohistochemistry) PMID:27742209; (spermatogenesis, immunohistochemistry) PMID:27742209
- Dhod (Dihydroorotate dehydrogenase): (adult stage, RNA in situ) PMID:7854318; (spermatogenesis, RNA in situ) PMID:7854318
- djl (don juan like): (spermatogenesis, RT-PCR) PMID:16477641; (adult stage, RT-PCR) PMID:16477641
- Dnaaf3 (Dynein axonemal assembly factor 3): (adult stage, in situ reporter) PMID:34553759
- Dnaaf4 (Dynein axonemal assembly factor 4): (adult stage, in situ reporter) PMID:35873488
- Dnaaf6 (Dynein axonemal assembly factor 6): (adult stage, in situ reporter) PMID:35873488
- Dp (DP transcription factor): (third instar larval stage, RNA in situ) PMID:8537434
- eIF4E3 (eukaryotic translation initiation factor 4E3): (spermatogenesis, RNA in situ) PMID:25849588; (adult stage, immunohistochemistry) PMID:22833128; 1 more
- eIF4E5 (eukaryotic translation initiation factor 4E5): (spermatogenesis, RNA in situ) PMID:36695474; (adult stage, RNA in situ) PMID:36695474
- eIF4G2 (eukaryotic translation initiation factor 4G2): (spermatogenesis, RNA in situ) PMID:17611222; (adult stage, RNA in situ) PMID:17611222
- eRF3 (eukaryotic translation release factor 3): (adult stage, western) PMID:9556329
- fest (wurstfest): (adult stage, RNA in situ) PMID:23884444; (spermatogenesis, RNA in situ) PMID:23884444
- Fmr1 (Fragile X messenger ribonucleoprotein 1): (adult stage, immunohistochemistry) PMID:25908854; (third instar larval stage, immunohistochemistry) PMID:12460546; 4 more
- Fuca (alpha-L-fucosidase): (adult stage, RNA in situ) PMID:18556148
- fws (four way stop): (spermatogenesis, in situ reporter) PMID:22946051; (third instar larval stage, in situ reporter) PMID:19995935; 2 more
- fzo (fuzzy onions): (adult stage, RNA in situ) PMID:23884444; (spermatogenesis, RNA in situ) PMID:23884444
- fzr (fizzy-related): (adult stage, RNA in situ) PMID:12194827
- fzr2 (fizzy-related 2): (adult stage, RT-PCR) PMID:12194827
- G9a (G9a): (spermatogenesis, immunohistochemistry) PMID:22476432; (adult stage, immunohistochemistry) PMID:22476432
- gdl (gonadal): (adult stage, RNA in situ) PMID:23884444; (spermatogenesis, RNA in situ) PMID:23884444
- Gga (Golgi-localized, gamma-adaptin ear containing, ARF binding protein): (adult stage, immunohistochemistry) PMID:21599933
- Gld2 (GLD2 poly(A) polymerase): (adult stage, immunohistochemistry) PMID:21427144
- HipHop (HP1-HOAP-interacting protein): (adult stage, immunohistochemistry) PMID:21383184
- Hipk (Homeodomain interacting protein kinase): (spermatogenesis, in situ reporter) PMID:22926963; (adult stage, in situ reporter) PMID:22926963
- His3: (adult stage, protein expression) PMID:9362542; (spermatogenesis, protein expression) PMID:9362542
- His3.3A (Histone H3.3A): (adult stage, protein expression) PMID:9362542; (spermatogenesis, protein expression) PMID:9362542
- His3.3B (Histone H3.3B): (spermatogenesis, protein expression) PMID:9362542; (adult stage, protein expression) PMID:9362542
- hmw (hemingway): (adult stage, in situ reporter) PMID:24554765
- Hsp26 (Heat shock protein 26): (adult stage, in situ reporter) PMID:2104657; (adult stage, in situ reporter) PMID:3086088; 5 more
- Hsp60C (Heat shock protein 60C): (adult stage, RNA in situ) PMID:16385159
- I-2 (Inhibitor-2): (adult stage, northern) PMID:10587451; (spermatogenesis, northern) PMID:10587451
- ifc (infertile crescent): (spermatogenesis, northern) PMID:9003299; (adult stage, northern) PMID:9003299; 1 more
- janB (janus B): (adult stage, RNA in situ) PMID:2125114; (spermatogenesis, RNA in situ) PMID:2125114
- kmg (kumgang): (adult stage, immunohistochemistry) PMID:28522526
- lva (lava lamp): (spermatogenesis, immunohistochemistry) PMID:22946051; (adult stage, immunohistochemistry) PMID:22946051; 2 more
- lwr (lesswright): (spermatogenesis, RNA in situ) PMID:18755298
- MBD-like (Methyl-CpG binding domain protein-like): (adult stage, immunohistochemistry) PMID:12068919
- Mcr (Macroglobulin complement-related): (adult stage, transcript expression); (spermatogenesis, transcript expression)
- MED20 (Mediator complex subunit 20): (adult stage, transcript expression); (spermatogenesis, transcript expression)
- mia (meiosis I arrest): (adult stage, immunohistochemistry) PMID:17823958
- Mst36Fa (Male-specific transcript 36Fa): (adult stage, RNA in situ) PMID:17201773
- Mst36Fb (Male-specific transcript 36Fb): (adult stage, RNA in situ) PMID:17201773
- Mst77F (Male-specific transcript 77F): (spermatogenesis, RNA in situ) PMID:23466740; (adult stage, RNA in situ) PMID:23466740
- neb (nebbish): (adult stage, northern) PMID:9396743; (spermatogenesis, northern) PMID:9396743
- Nep4 (Neprilysin 4): (adult stage, immunohistochemistry) PMID:19880729; (adult stage, RNA in situ) PMID:19880729
- nuf (nuclear fallout): (spermatogenesis, immunohistochemistry) PMID:19995935; (adult stage, immunohistochemistry) PMID:19995935
- Nup154 (Nucleoporin 154kD): (adult stage, immunohistochemistry) PMID:9732281; (oogenesis, immunohistochemistry) PMID:9732281
- oaf (out at first): (spermatogenesis, in situ reporter) PMID:7768442; (third instar larval stage, RNA in situ) PMID:7768442; 2 more
- orb (oo18 RNA-binding protein): (spermatogenesis, northern) PMID:1638994; (adult stage, northern) PMID:1638994
- orb2 (orb2): (spermatogenesis, immunohistochemistry) PMID:23209437; (adult stage, immunohistochemistry) PMID:23209437; 2 more
- ord (orientation disruptor): (adult stage, in situ reporter) PMID:12429833; (spermatogenesis, in situ reporter) PMID:12429833
- path (pathetic): (adult stage, in situ reporter) PMID:12324947; (adult stage, in situ reporter) PMID:21425087
- Pc (Polycomb): (spermatogenesis, in situ reporter)
- ph-d (polyhomeotic distal): (spermatogenesis, immunohistochemistry)
- ph-p (polyhomeotic proximal): (spermatogenesis, immunohistochemistry)
- Prosalpha6 (Proteasome alpha6 subunit): (adult stage, in situ reporter) PMID:17728345
- ProtB (Protamine B): (adult stage, RNA in situ) PMID:23466740; (spermatogenesis, RNA in situ) PMID:23466740
- Prtl99C (Protamine-like 99C): (adult stage, RNA in situ) PMID:26673329
- Psa (Puromycin sensitive aminopeptidase): (adult stage, RNA in situ) PMID:11819115; (larval stage, immunohistochemistry) PMID:11819115; 4 more
- Rab11 (Rab11): (adult stage, immunohistochemistry) PMID:18640060
- RacGAP84C (Rac GTPase activating protein at 84C): (spermatogenesis, transcript expression) PMID:1406685; (adult stage, transcript expression) PMID:1406685; 1 more
- Rbf (Retinoblastoma-family protein): (third instar larval stage, immunohistochemistry) PMID:27974223
- Rbp4 (RNA-binding protein 4): (adult stage, RNA in situ) PMID:23884444; (spermatogenesis, RNA in situ) PMID:23884444; 1 more
- rod (rough deal): (adult stage, western) PMID:10523511; (spermatogenesis, western) PMID:10523511
- Rtf1 (Rtf1): (spermatogenesis, RNA in situ) PMID:30845228
- sa (spermatocyte arrest): (spermatogenesis, immunohistochemistry); (spermatogenesis, immunohistochemistry) PMID:23122292
- Saf-B (Scaffold attachment factor B): (spermatogenesis, RNA in situ) PMID:20422039
- salto (salto): (spermatogenesis, in situ reporter) PMID:30601696
- sau (sauron): (adult stage, immunohistochemistry) PMID:24786584; (spermatogenesis, immunohistochemistry) PMID:24786584
- sbb (scribbler): (adult stage, in situ reporter) PMID:22926963; (spermatogenesis, in situ reporter) PMID:22926963
- Sce (Sex combs extra): (spermatogenesis, immunohistochemistry)
- shi (shibire): (adult stage, RNA in situ) PMID:1478960; (spermatogenesis, RNA in situ) PMID:1478960
- shv (shriveled): (adult stage, RNA in situ) PMID:27191715
- sktl (skittles): (spermatogenesis, RNA in situ) PMID:27747405
- SMC1 (Structural maintenance of chromosomes 1): (adult stage, immunohistochemistry) PMID:20142422
- Smn (survival motor neuron): (adult stage, immunohistochemistry) PMID:21490958
- solo (sisters on the loose): (adult stage, in situ reporter) PMID:20142422
- stil (stand still): (adult stage, immunohistochemistry) PMID:10101125; (third instar larval stage, immunohistochemistry) PMID:10101125
- Sumo (Small ubiquitin like modifier): (spermatogenesis, RNA in situ) PMID:18755298
- Taf1 (TBP-associated factor 1): (adult stage, immunohistochemistry) PMID:17823958
- Taf9 (TBP-associated factor 9): (adult stage, immunohistochemistry) PMID:17823958
- Tbp (TATA binding protein): (adult stage, immunohistochemistry) PMID:17823958
- tbrd-1 (testis-specifically expressed bromodomain containing protein-1): (adult stage, RNA in situ) PMID:23213453; (adult stage, immunohistochemistry) PMID:23213453
- tHMG1 (testis-enriched HMG-box-containing protein 1): (adult stage, in situ reporter) PMID:25464903; (adult stage, immunohistochemistry) PMID:25464903
- tHMG2 (testis-enriched HMG-box-containing protein 2): (adult stage, immunohistochemistry) PMID:25464903; (adult stage, in situ reporter) PMID:25464903
- topi (matotopetli): (adult stage, RNA in situ) PMID:23884444; (spermatogenesis, in situ reporter) PMID:23300376; 2 more
- tplus3a (testis-specific Plus3 domain a): (spermatogenesis, RNA in situ) PMID:30845228; (spermatogenesis, immunohistochemistry) PMID:30845228
- tplus3b (testis-specific Plus3 domain b): (spermatogenesis, RNA in situ) PMID:30845228; (spermatogenesis, in situ reporter) PMID:30845228; 1 more
- Trf (TBP-related factor): (spermatogenesis, transcript expression) PMID:8429912; (adult stage, transcript expression) PMID:8429912
- trsn (translin): (adult stage, immunohistochemistry) PMID:17275950
- TrxT (Thioredoxin T): (adult stage, RNA in situ) PMID:14579129
- twe (twine): (adult stage, RNA in situ) PMID:23884444; (adult stage, RNA in situ) PMID:1606618; 6 more
- twy (twitchy): (adult stage, immunohistochemistry) PMID:36669498; (adult stage, in situ reporter) PMID:36669498
- Uba2 (Ubiquitin-like activating enzyme 2): (spermatogenesis, RNA in situ) PMID:18755298
- Ubi-p63E (Ubiquitin-63E): (adult stage, RNA in situ) PMID:23884444; (spermatogenesis, RNA in situ) PMID:23884444
- Uch (Ubiquitin carboxy-terminal hydrolase): (adult stage, RNA in situ) PMID:7683284; (spermatogenesis, RNA in situ) PMID:7683284
- Ulp1 (Ulp1): (spermatogenesis, RNA in situ) PMID:18755298
- vas (vasa): (spermatogenesis, northern) PMID:3052853; (adult stage, northern) PMID:3052853
- vis (vismay): (adult stage, immunohistochemistry) PMID:12756170
- Wdr92 (WD repeat domain 92): (adult stage, in situ reporter) PMID:29743191; (adult stage, RNA in situ) PMID:29743191
- yemG3b (yema gene 3b): (pharate adult stage P9, RNA in situ) PMID:1699639; (adult stage, RNA in situ) PMID:1699639; 29 more
- yemG3c (yema gene 3c): (P-stage, RNA in situ) PMID:1699639; (prepupal stage P4(ii), RNA in situ) PMID:1699639; 29 more
- yemG4 (yema gene 4): (pupal stage P6, RNA in situ) PMID:1699639; (prepupal stage P3, RNA in situ) PMID:1699639; 29 more
- yemG9.5 (yema gene 9.5): (pupal stage P5(ii), RNA in situ) PMID:1699639; (pharate adult stage P10, RNA in situ) PMID:1699639; 29 more
- yuri (yuri gagarin): (spermatogenesis, immunohistochemistry) PMID:18477609
- Zw10 (Zeste-white 10): (adult stage, immunohistochemistry) PMID:8794856; (spermatogenesis, immunohistochemistry) PMID:8794856

Further genes annotated to more specific terms (86):
- mars (mars)
- tomboy40 (tomboy40)
- Usf (Usf)
- hale (hale-bopp)
- dany (distal antenna-young)
- w-cup (world cup)
- whip (whipple)
- Pglym87 (Phosphoglyceromutase 87)
- alphaCOP (Coat Protein (coatomer) alpha)
- Rcd-1r (Rcd-1 related)
- CG8349 (uncharacterized protein)
- CG15278 (uncharacterized protein)
- pcm (pacman)
- PpY-55A (Protein phosphatase Y at 55A)
- r-cup (ryder cup)
- knon (knotted onions)
- nonA (no on or off transient A)
- eIF4E1 (eukaryotic translation initiation factor 4E1)
- Trx2 (Thioredoxin 2)
- blanks (blanks)
- coil (coilin)
- vib (vibrator)
- boly (borrelly)
- Marf (Mitochondrial assembly regulatory factor)
- heph (hephaestus)
- bb8 (big bubble 8)
- mbl (muscleblind)
- wuc (Wake-up-call)
- wa-cup (walker cup)
- gammaCOP (Coat Protein (coatomer) gamma)
- s-cup (stanley-cup)
- sqd (squid)
- schuy (schumacher-levy)
- robl62A (robl62A)
- Prosalpha3 (Proteasome alpha3 subunit)
- spag4 (sperm-associated antigen 4)
- soti (scotti)
- lola (longitudinals lacking)
- hubl (hug-bell)
- Dgkepsilon (Diacyl glycerol kinase epsilon)
- Hrb98DE (Heterogeneous nuclear ribonucleoprotein at 98DE)
- sunz (sungrazer)
- Actbeta (Activin-beta)
- CG11700 (uncharacterized protein)
- d-cup (davis-cup)
- DCP1 (Decapping protein 1)
- uri (unconventional prefoldin RPB5 interactor)
- larp (La related protein)
- c-cup (calcutta cup)
- sm (smooth)
- ps (pasilla)
- CG3330 (uncharacterized protein)
- Fas3 (Fasciclin 3)
- spaw (spacewatch)
- CG33309 (uncharacterized protein)
- glob3 (globin 3)
- glob2 (globin 2)
- Fs (Follistatin)
- ms(2)29F
- alpha-Spec (alpha Spectrin)
- tbrd-3 (testis-specifically expressed bromodomain containing protein-3)
- eIF4G1 (eukaryotic translation initiation factor 4G1)
- cola (comas sola)
- f-cup (flyers-cup)
- comr (cookie monster)
- Mzt1 (Mitotic spindle organizing protein 1)
- tomb (tombola)
- sowi (solwind)
- h-cup (heineken-cup)
- E(z) (Enhancer of zeste)
- p-cup (presidents-cup)
- spd-2 (spindle defective 2)
- tomboy20 (tomboy20)
- Trf2 (TATA box binding protein-related factor 2)
- Ste12DOR (Stellate 12D orphon)
- t-cup (tetleys-cup)
- ProtA (Protamine A)
- me31B (maternal expression at 31B)
- tbrd-2 (testis-specifically expressed bromodomain containing protein-2)
- CG3927 (uncharacterized protein)
- aust (australin)
- m-cup (mann-cup)
- ZAP3 (ZAP3)
- Hml (Hemolectin)
- swif (swift-tuttle)
- CG4480 (uncharacterized protein)

Identifier: FBbt:00004936
Parent terms: is a male germline cell; part of spermatocyte cyst
Child terms with annotated genes: spermatocyte fusome (2); Y chromosome loop (10); secondary spermatocyte (21); primary spermatocyte (101)
